Phenotype: Anhidrosis
Organism: Homo sapiens
Source: Human Phenotype Ontology gene annotations
Inability to sweat.
Identifier: HP:0000970
Synonyms: Anhydrosis; Lack of sweating; Sudomotor dysfunction; Sweating dysfunction
Parent terms: is a Abnormality of skin adnexa physiology

Genes with this phenotype in their diseases (38):
- BCS1L (BCS1 ubiquinol-cytochrome c reductase complex chaperone): Bjornstad syndrome (OMIM:262000, 5/5)
- ERCC6 (ERCC excision repair 6, chromatin remodeling factor): Cockayne syndrome type 2 (OMIM:133540)
- COQ2 (coenzyme Q2, polyprenyltransferase): multiple system atrophy (OMIM:146500)
- NFKBIA (NFKB inhibitor alpha): ectodermal dysplasia and immunodeficiency 2 (OMIM:612132)
- BRAF (B-Raf proto-oncogene, serine/threonine kinase): Large/giant congenital melanocytic nevus (ORPHA:626, frequent)
- PKP1 (plakophilin 1): epidermolysis bullosa simplex due to plakophilin deficiency (OMIM:604536, 1/1)
- NTRK1 (neurotrophic receptor tyrosine kinase 1): Hereditary sensory and autonomic neuropathy type 5 (ORPHA:64752, frequent); Hereditary sensory and autonomic neuropathy type 4 (ORPHA:642, very frequent); hereditary sensory and autonomic neuropathy type 4 (OMIM:256800, 4/4)
- KRT14 (keratin 14): Naegeli-Franceschetti-Jadassohn syndrome (ORPHA:69087, occasional)
- PERP (p53 apoptosis effector related to PMP22): erythrokeratodermia variabilis et progressiva 7 (OMIM:619209, 1/1); Mutilating palmoplantar keratoderma with periorificial keratotic plaques (ORPHA:659, very frequent)
- ERCC8 (ERCC excision repair 8, CSA ubiquitin ligase complex subunit): Cockayne syndrome type 1 (OMIM:216400)
- KIF1A (kinesin family member 1A): neuropathy, hereditary sensory and autonomic, type 2A (OMIM:201300)
- SOX5 (SRY-box transcription factor 5): Large/giant congenital melanocytic nevus (ORPHA:626, frequent)
- NRAS (NRAS proto-oncogene, GTPase): Large/giant congenital melanocytic nevus (ORPHA:626, frequent)
- ZEB2 (zinc finger E-box binding homeobox 2): Large/giant congenital melanocytic nevus (ORPHA:626, frequent)
- DPP9 (dipeptidyl peptidase 9): hatipoglu immunodeficiency syndrome (OMIM:620331, 1/4)
- RAF1 (Raf-1 proto-oncogene, serine/threonine kinase): Large/giant congenital melanocytic nevus (ORPHA:626, frequent)
- FUCA1 (alpha-L-fucosidase 1): fucosidosis (OMIM:230000)
- SPTLC2 (serine palmitoyltransferase long chain base subunit 2): neuropathy, hereditary sensory and autonomic, type 1C (OMIM:613640, 1/5)
- ALPK1 (alpha kinase 1): retinal dystrophy, optic nerve edema, splenomegaly, anhidrosis, and migraine headache syndrome (OMIM:614979, 13/13)
- NGF (nerve growth factor): Hereditary sensory and autonomic neuropathy type 5 (ORPHA:64752, frequent)
- WNK1 (WNK lysine deficient protein kinase 1): neuropathy, hereditary sensory and autonomic, type 2A (OMIM:201300)
- ALOX12B (arachidonate 12-lipoxygenase, 12R type): autosomal recessive congenital ichthyosis 2 (OMIM:242100, 8/8)
- NGLY1 (N-glycanase 1): congenital disorder of deglycosylation 1 (OMIM:615273, 1/2)
- CAMK2B (calcium/calmodulin dependent protein kinase II beta): intellectual developmental disorder, autosomal dominant 54 (OMIM:617799, 1/10)
- TRPV3 (transient receptor potential cation channel subfamily V member 3): Mutilating palmoplantar keratoderma with periorificial keratotic plaques (ORPHA:659, very frequent)
- SCN9A (sodium voltage-gated channel alpha subunit 9): neuropathy, hereditary sensory and autonomic, type 2A (OMIM:201300); channelopathy-associated congenital insensitivity to pain, autosomal recessive (OMIM:243000)
- IKBKG (inhibitor of nuclear factor kappa B kinase regulatory subunit gamma): ectodermal dysplasia and immunodeficiency 1 (OMIM:300291, 2/2)
- TP63 (tumor protein p63): ankyloblepharon-ectodermal defects-cleft lip/palate syndrome (OMIM:106260, 3/3)
- RYR1 (ryanodine receptor 1): Exercise-induced malignant hyperthermia (ORPHA:466650, very rare)
- MBTPS2 (membrane bound transcription factor peptidase, site 2): Mutilating palmoplantar keratoderma with periorificial keratotic plaques (ORPHA:659, very frequent)
- LMNB1 (lamin B1): Adult-onset autosomal dominant leukodystrophy (ORPHA:99027, occasional)
- CLDN10 (claudin 10): HELIX syndrome (OMIM:617671, 13/13)
- ALK (ALK receptor tyrosine kinase): Large/giant congenital melanocytic nevus (ORPHA:626, frequent)
- RETREG1 (reticulophagy regulator 1): neuropathy, hereditary sensory and autonomic, type 2A (OMIM:201300)
- EDA (ectodysplasin A): X-linked hypohidrotic ectodermal dysplasia (OMIM:305100)
- ALOXE3 (arachidonate epidermal lipoxygenase 3): autosomal recessive congenital ichthyosis 2 (OMIM:242100, 8/8); autosomal recessive congenital ichthyosis 3 (OMIM:606545, 3/3)
- EDAR (ectodysplasin A receptor): ectodermal dysplasia 10B, hypohidrotic/hair/tooth type, autosomal recessive (OMIM:224900)
- EDARADD (EDAR associated via death domain): ectodermal dysplasia 11A, hypohidrotic/hair/tooth type, autosomal dominant (OMIM:614940, 7/7); ectodermal dysplasia 11B, hypohidrotic/hair/tooth type, autosomal recessive (OMIM:614941); ectodermal dysplasia 10B, hypohidrotic/hair/tooth type, autosomal recessive (OMIM:224900)

Genes in whose patients this phenotype was looked for and not seen (2):
- NGF : hereditary sensory and autonomic neuropathy type 5 (OMIM:608654, 0/3)
- PAX9 (paired box 9): tooth agenesis, selective, 3 (OMIM:604625, 0/5)
